GO term: uridine transmembrane transporter activity
Species: Bos taurus
Database: Gene Ontology annotations
Description: Enables the transfer of uridine, uracil riboside, from one side of a membrane to the other.
Identifier: GO:0015213
Parent terms: is a pyrimidine nucleoside transmembrane transporter activity
Aspect: molecular function
Evidence codes: IEA electronic annotation; ISS sequence or structural similarity

Genes annotated directly (1):
- SLC29A3 (solute carrier family 29 member 3): enables, IEA; ISS

Genes annotated directly: enables, IEA (4):
- SLC28A2 (solute carrier family 28 member 2)
- SLC28A3 (solute carrier family 28 member 3)
- SLC29A1 (solute carrier family 29 member 1)
- SLC29A2 (solute carrier family 29 member 2)
